# ME-180

Organism: Homo sapiens
Source: Harmonizome dataset Klijn et al., Nat. Biotechnol., 2015 Cell Line Gene Expression Profiles
Set type: cell line
Association: gene-cell line associations by differential expression of gene across cell lines
Measurement: gene expression by RNA-seq

disease: epidermoid carcinoma (cervix primary) (Cell Line Ontology, CLO_0007657)

High expression (831):
KRT10, HAS3, TGM1, ADAMTSL5, OTUD1, BICD2, TYSND1, DAB2IP, MCU, DOLK, LYPD3, PLCXD2, MIGA2, TBC1D2, IL20RB, VSIR, DNAJB12, HAP1, ANXA11, ENDOG, DUOX1, SPOUT1, MRRF, GTPBP8, LTB4R,
NANS, NDUFA8, PHLDB3, COQ4, KCNH4, PRRG4, PLEKHG3, TUBB4B, PRPF4, BCO2, IGFBP6, PITX1, LTB4R2, C9orf40, TOM1L2, OLFML2A, RYR1, AJUBA, JAG2, USP31, PRICKLE3, IFFO2, CENPP, SPATS2, BCAM,
FHIP1A, DNAJC9, ABHD17B, NXN, TAX1BP3, ARHGEF3, CORO2A, RASIP1, RARG, NOP9, POLE3, GTF3C4, SLC31A2, GAN, PLCD1, BCL2L2, MOB3B, RPP25L, STAG3L4, RIPK4, LOC284023, SH2D3A, MTAP, KIFBP, PTGES2,
ADM, ZBTB43, LOC100507131, RHOBTB3, S100A2, DOLPP1, KIF24, PPARGC1B, EPPK1, RAPGEFL1, NDOR1, DLK2, ZER1, DGKA, EPB41L4A, URM1, RAD23B, P2RX5-TAX1BP3, ACAD9, MRPS16, JMJD7-PLA2G4B, CFAP157, LOC100131132, ALG2, ANAPC2,
DLG5, IPPK, LOC100128361, NCBP1, EXOC6B, PTRH1, HSPB1, SFN, SUPV3L1, SOWAHC, ADK, APTX, KCNH3, DMAC1, ATP1B3, AMOTL1, PRMT5, EXOSC2, SLC9A1, SIGMAR1, PLA2G4B, CLDN1, SOX15, B4GALT4, SPTLC1,
ZNF219, GTF2F1, ARF6, UBALD1, PRMT5-AS1, ANKRD33B, MTHFD1, RBM23, DDX21, SBF2-AS1, ABCC5, TXNDC17, FUBP3, SLC27A4, NIBAN2, UBAC1, SLC7A1, TMEM259, GCNT1, MINK1, VCL, RABGGTA, DDX31, MICU1, ANXA1,
ZNF385A, STON1-GTF2A1L, NUP188, UMPS, NOTCH1, ETHE1, TMEM250, KANK1, EPB41L1, GALNT18, PPL, HCCS, CDK9, SURF2, FAM120A, SMC2, BEND3P3, STON1, TMEM253, TENT5B, ELP1, MIR3661, AIFM2, CEP170B, KLC3,
JMJD7, RAET1G, SACK1G, JUP, TRUB2, PRR22, CYB5D1, CSNK1A1, PRXL2A, FKBP15, MIRLET7D, CDC37L1, LINC01176, GLE1, MIR23AHG, CAMK2A, MRPS2, MINDY2, STON2, RXRA, HSPA2, CIDEB, MAST4, BLCAP, SMC5-DT,
STARD5, ARRDC1-AS1, FPGS, GTF3C5, TRPM4, FAM120AOS, PRDM11, SNX31, ECD, CIMIP2A, BAG1, ATP7A, NFX1, COL17A1, DYNLT2B, TOX4, IPO4, TTLL11, SLC5A10, ACTG1, REEP1, CLTB, TSSC4, POLQ, EXOSC3,
CCDC120, CTSH, COBLL1, VDAC2, PITPNM3, EFNB1, MED22, HNRNPH3, ZNF367, GIPC1, RABGAP1, EMC9, NRDE2, AVPI1, RNF141, UNC5B, KCTD1, FBF1, GOLGA1, PPP4R4, FANCG, S1PR5, UBAP1, GAPVD1, SLC60A1,
PLCH2, SWI5, B9D1, RAPGEF3, DPH7, FZD1, ASB6, DHRS4, FBXW2, GRHL3, ARPC5L, TEDC1, ZHX1, C1QL4, NTMT1, LTBP1, NDE1, COMTD1, NUP214, CDH24, SET, LRRC8A, PPP1R12B, GM2A, XRCC3,
KIF13A, ADGRG2, RUFY2, CHCHD1, C1orf226, ZDHHC12, HR, EDARADD, JMJD1C-AS1, NTN1, SLC49A4, MLLT1, ARHGAP5, SURF6, TCOF1, RHOBTB2, GAL3ST4, HERC4, GALNT12, STOML2, MAP3K9, SURF1, MACROH2A2, TRMO, CC2D1A,
PKP3, GP1BA, NR3C2, CES2, XRCC1, SLC12A6, TRIM14, COQ9, ZNF704, ITPKC, CEP78, LGALSL, LAMP3, HSD17B1, DNAJC22, THTPA, TOMM40, PDLIM1, OSBP2, TOR1A, PMPCA, FAT2, ANXA7, ERF, HMGA1P4,
KLHL3, STX17, C1RL-AS1, RAP2B, TCF7L1, KLHL9, DNAJB1, CHAF1A, HRAS, ASS1, SAMD8, ALG1L1P, MCC, CROT, SCAF11, ARHGAP5-AS1, ERC1, PDE5A, KLHL13, BRMS1L, CYP2S1, PAPLN, SLC48A1, WRAP53, EHMT1,
NOL8, HEATR5A, ZMYND15, IRGQ, PTGER4, PCYT1A, RAB11B, PUM3, GOLGA2, PTPN13, PHLDB2, VPS13A, TMEM40, MST1R, SEC24C, MAPKBP1, DUS3L, EPHB3, NOS1AP, PRAG1, CCAR1, SLC2A8, NECTIN1, GMPR2, RAB14,
VPS13A-AS1, KDM6A, WDR5, PTGS1, NDRG2, FANCM, NGFR, SLC7A8, DBR1, PSMD5, NR2C2AP, RRAGA, GEMIN4, ALDH16A1, IGSF9, MICALL1, PPP1R13B, CARMIL1, SLC20A2, MIR4720, SASH1, PLS3, LOC100131691, AP3M1, RND3,
AFG2B, SPRYD4, TSTD2, CIZ1, NMU, MRPL50, JUNB, DOHH, CEP97, REXO4, EIF5A, SLC38A2, MRPS22, PLXNA2, ID1, HOMEZ, NOL6, SOX7, AQP3, VCP, ZNF414, CLMB, RANBP6, MTLN, PDZD2,
SYBU, EEFSEC, ASCC1, LOC100130548, TYW1B, ZMYND19, NETO2, RGP1, LOC389906, CRABP2, SAR1A, SLC7A5, LINC00963, MYO1B, RNF20, MTMR1, ECE2, NFKBIZ, NUP50-DT, RN7SL1, WNT4, MFN2, TINCR, LOC100130172, APEX2,
ZNF576, CARD10, TMEM203, RBMS2, NCOA7, SLC3A2, RDH10, SEC16A, FXN, SRPRB, PTBP1, FOXRED1, DYNC2I2, ANP32B, CAMSAP2, GRWD1, RBM18, PABIR1, PRMT3, HPSE, SIRAL2, LOC554249, METTL3, PIGO, DENND2C,
PGAP2, CTR9, MED27, CTNS, NAA50, MPV17L2, CCDC80, RAET1E-AS1, CEL, DDX50, PPP1R13L, SPTBN5, NR4A1, ATPAF2, ZNF484, COL5A3, FXYD3, RAB11B-AS1, HSPA4L, SCO1, PSMD11, AQP6, DLG5-AS1, KLHL26, SMU1,
MYH11, SIVA1, HMOX2, C14orf119, MRPL17, RUNDC1, EXPH5, SUPT6H, ASF1B, CACTIN, ARRDC1, TP53, HK1, LOC100288778, TREX1, RPL35, ZNHIT2, PSMB7, VPS9D1-AS1, KAT2A, LINC01465, PLSCR3, RNF167, NAA35, FOSB,
LURAP1L, RUVBL1, MEIS2, YBX3, KLF5, WNT2B, MZF1, ZGLP1, ODF2, ATG4D, MYORG, FER, ARHGEF37, SRGAP3, SIPA1L1, RCL1, CLUH, REEP4, ITGB4, CLTA, CRTC3, EME2, AOPEP, FGFR3, GSDME,
ZNG1A, SESN3, OSTF1, CDH3, YTHDC1, SYNE2, GOT2, FGF7P3, EFNA1, WDR24, TM9SF1, QTRT1, LOC100289511, MIR4745, CLDN7, PDCL, GANC, HSD11B2, ZNF431, GPRC5A, GLIDR, RBP5, RC3H2, ALDH4A1, RFK,
TNS4, ZNF185, CNN2, CACTIN-AS1, TINF2, EDF1, ERCC6L2-AS1, TIPARP-AS1, EGR1, AP5M1, BCL2L2-PABPN1, MID1, EHD2, MRPL4, COX7A1, MYO19, RDH13, ANKRD19P, ADO, DGKH, ZNF774, FANCC, PPIF, TUT7, MIR22HG,
EIF4EBP2, AKAP6, WDR73, ZFP36L2, GP6, TOR1B, RFX2, APC, SAV1, OPA3, NR6A1, C9orf78, INO80B, PARP2, SNORD88B, MSMP, LPAR6, MRPL52, TGFBR1, CCDC85C, AP4S1, RANGAP1, DDX24, PTAFR, RMDN3,
LOC642361, MPP7, SLC25A16, XPA, PJA1, LYSMD4, PLXNA1, SLC71A2, DSP, CDR2L, TIMM13, TRMT61A, ZSWIM8, TRPV1, DHRS3, MED11, TTF1, CAPN1, INVS, STRN3, ANAPC16, ATP10D, DPH1, HASPIN, DDX49,
SLC2A9, ARID5B, TNFAIP1, BBLN, LOC100268168, RRS1, MELK, BAG5, ERCC6L2, GJD3, RTKN2, EBNA1BP2, MIR1254-1, UQCRFS1, IFT43, SP2, C9orf163, VCPKMT, MCM2, CTSV, ISY1-RAB43, CDK18, IGFBP2, MAOA, KITLG,
TSPAN3, SELENOO, TAF15, FBXO34, TRIM7, NHERF1, TBC1D23, MAPKAP1, SLCO3A1, CHTF18, PIGQ, SOCS4, ZBTB5, AJM1, NPR3, FAT1, SHMT1, SLC25A25, GLS2, YY1, HECTD1, RDH12, PSMB5, GNA15, CKB,
NNAT, TOGARAM1, ECSIT, FEN1, SDC1, KRT80, UPK3BL1, SH3BP1, TECPR2, CNTLN, POLR2E, U2AF2, CDIP1, TLE5, PLP2, ISY1, PRKCH, DUSP14, SPTAN1, PERP, PRDM15, EIF4A3, L2HGDH, GINS3, METTL1,
MNMIP1, TUFT1, BPGM, DYNLL2, ELAC2, VAV2, PEMT, MIR3615, MIEF2, ICAM5, MED9, PLEKHM1P1, KEAP1, PPP5C, AAGAB, ST6GALNAC2, CXCL16, SSNA1, IQCJ-SCHIP1, ARFGEF1, SOAT2, RGS2, PIAS4, PRSS12, TMEM141,
SMC4, KIF18B, SCD5, MAMDC4, ZAN, SCHIP1, SLC16A5, PPAN, PROSER2, GPNMB, NTN4, DUSP11, ABCF3, ARHGEF12, LOC100506321, RABL6, TIMM29, TBL3, SEMA3F, STAP2, MAP3K5, ZBTB4, PDLIM2, YJU2, PCOTH,
DNAJC9-AS1, LSG1, CAVIN1, MITF, LUZP1, PBLD, COL5A2, EIF2B2, MIR22, HNRNPAB, MAPK15, CCNYL1, C1orf116, USP11, TUBA1C, FEM1B, ZDHHC5, MISP, SKP2, NOTCH3, PHLPP1, MBD3, COL12A1, PITPNM1, FBXW5,
CIRBP-AS1, DAAM1, AP5B1, CPLANE1, TREX2, PABPN1, KIZ, TMEM11, NELFB, STK17A, PHF2, EVPL, MYO1E, MATN2, RMP64, RNH1, DHRS1, TMEM129, MPP2, KRT10-AS1, LOC729162, CNFN, C19orf33, GCDH, ZSWIM8-AS1,
ATR, SIRPB2, CFAP57, NDFIP2, BMP1, KPNA1

Low expression (746):
STK40, TEX56P, ECI2, PCNP, CCSER2, WAPL, PTP4A2, RASSF4, LOC653739, FRG1BP, SNRNP27, RNASEH1-DT, CERS2, PDK1, LINC01278, CCDC62, KCTD20, B4GALT3, MOSPD3, MIR4742, PCMTD2, CDIPTOSP, LOC100507554, VAMP4, CHD1L,
TMEM219, ZMYND8, ATP6AP1L, MOB4, SLC39A10, UPRT, TMEM169, MTMR7, LOC100134091, ZNF253, RBPJ, SSR2, TMEM14B, CCDC74A, SERPINE3, CCDC102B, SRP9, MAP2K6, ERP29, IKBKB, ZFAND2B, BAG2, SPIN4, SEC16B, SPARCL1,
PEX19, SNX13, LOC283887, RHOQ, TMED5, NPIPB4, STMP1, TMEM81, HS2ST1, SH3BGRL, TLK1, OPN1SW, ZC3H6, GNB1, GET1, WDSUB1, MMD, DNAJC10, C6orf52, GLT8D2, SHLD2, DISC1, ZMYND12, TNFRSF18, NUDT3,
TTLL1, PPOX, FANCF, PRDM4, LTAP1, PKN1, TGFBR2, RUFY3, LINC01140, DEPP1, PTPRN, LRRC27, NFKBIE, LBR, KANSL1L, HSDL1, GXYLT1, KIAA0319L, CD302, HMGN5, TANK, LTB, AS3MT, MRPL42, PACC1,
KMT2E, JAKMIP3, BMI1, TECPR1, ABCB10, TMEM151B, ZNF93, PIP4P2, SERPINB1, ATF2, AMZ2P1, OPRL1, B3GAT2, INSIG1, RUMY1, PGPEP1, RSBN1, DNAJB6, PDZD7, MTRFR, EPRS1, NAALAD2, BZW2, UFC1, ZC3H7A,
CCZ1B, LDAH, MYEF2, GLUD2, COMMD7, LSS, RNF146, THAP2, CREB3L2, PFDN4, SLC25A1, MCM3AP-AS1, DEDD, SH3GLB1, NACA4P, PRPF40B, TSHZ1, SLC44A4, SLC2A11, SGCE, TSNAX-DISC1, TMEM120A, DFFB, LMBR1L, BRI3,
ODAD1, PGAP6, CDK5, MIR3605, RCHY1, FBXO24, LINC00467, ZKSCAN3, TMEM167B, TAF5L, EPS15, STX2, DESI2, PRKRA, DPY19L1P1, TSNARE1, BLOC1S5, SUMO1, TTC41P, MMEL1, ZDHHC17, LY75-CD302, CNOT2, ZNF451, TMEM116,
ATP6V1G2, ASTN2, GGPS1, LRRC40, SSR1, COMMD3-BMI1, ARNT, PRECSIT, RASSF3, RITA1, UQCRBP1, LEPROTL1, LOC100505991, SUCO, ZNF34, CLIC4, PHYH, SH2B3, CRAT, GNPAT, CAPRIN2, METTL21A, CUL7, CBLL1, GHITM,
SMIM29, UBE2F, ADAMTS6, ZCRB1, VPS37D, ARHGEF2, WEE2-AS1, AGO4, ZNF322, ZNF25, POLR2K, PHF13, CSGALNACT2, CIB2, UBE2Q1, TBCE, TMEM60, GRAMD1A, SEM1, PSMD4, RPS27, SWT1, LOC100289495, TRDMT1, PFKFB4,
SSB, SCYL3, SLC15A4, FOXJ3, PLEKHA8P1, POLR3GL, SREK1IP1, FGGY, STRADB, MCUR1, PSEN2, KLRG1, TMTC4, HSD17B7, KDM4A-AS1, RWDD3, VN1R1, EEF1E1-BLOC1S5, LUZP6, MTPN, DOCK7, BOLA3-DT, CIRSR, METTL2B, GPR146,
CDK17, NFATC4, WIPI2, CCDC112, USP42, LDLRAD1, C17orf58, ATAD1, SLC4A5, RANBP9, MAPK3, FLJ44635, SCMH1, ENY2, PIP4K2A, LOC728743, SCD, EEF1AKMT2, EFCAB10, RPS10-NUDT3, BATF2, TSLIG1, FABP3, RNF2, EXOC2,
BMP6, STEAP1, UAP1, SLC25A40, GSTA4, PLCH1, NDUFB3, ARL1, ZNF678, CRYZL1, SLC35D4, FKBP7, LINC01011, SMIM20, LAMB2, ANKMY2, FNDC3A, SELENOM, RNF215, CRPPA, CRELD1, ABI2, NPIPA1, CD160, PPP3R1,
FRS3, COL9A2, ST13, GTF2H5, LOC644762, DNALI1, VPS72, SH3BP5, RO60, CDKAL1, TRAF5, EPCIP-AS1, PMS1, PRXL2B, MIR1279, EHMT2, POGZ, RSAD1, PRUNE1, LOC100506746, KLLN, MESP1, PCOLCE, MAPKAPK5, NENF,
LRRC23, COP1, RBM43, LSM8, PHC2, CAPZA2, BMPR1A, TRAM2-AS1, TOMM20, RWDD2A, PMS2, TMCO1, TNPO3, MASP2, MGST1, MZT1, GPBP1L1, GPR180, SESTD1, TSNAX, PCOLCE-AS1, BET1, TRIM13, DTNBP1, ZNF84,
CDCP2, NOL4L, LOC100506124, ETV1, NSL1, IDI2, ZMYM4, NPR2, NSF, COLGALT2, ZBTB41, ZNF738, CAP1, SRI, TBC1D16, TNFSF13B, DAP3, ARL5A, SMYD3, CNPPD1, VPS28, BPNT1, CYP2R1, ANGEL2, NME7,
STIMATE, CACYBP, ZSCAN20, NBPF11, NTAN1, ADM2, VASH2, GABARAP, RUMY4, ANKRD28, AIDA, BMF, OSGEPL1, SIPA1, LINC00997, LOC100507564, CCDC167, ANP32E, BBC3, LHFPL2, CTH, ST3GAL3, ZNF611, LSM2, CDC42,
CCDC121, FAM227B, SYNC, ZNF670, NIT1, MKLN1-AS, PIK3AP1, CNIH3, SOD1, SEMA4C, SMAP1, HSD17B11, ZCCHC17, MARCKSL1, CP, ARPC3, MIR573, UQCRB, POT1, GSTM3, SYTL3, RETREG2, MAFG-AS1, RPS17, STEAP2,
KMT5B, NEIL2, TRIM24, LRP2BP, SIRT4, YPEL1, MEX3A, PNPLA8, IBTK, ZKSCAN5, KCNRG, RWDD1, ZBTB20, SH3BGR, ELMOD2, ATP5F1EP2, PTPN11, ARHGAP12, YAF2, ACVR2B, RNF115, C6orf120, STX12, RNY5, UCHL5,
USP12, VARS1, LRRC46, PHETA1, RNF10, GPAT4, ZNF792, COX20, ZNF3, NTPCR, LIX1L, ZNF726, PDE4B, ZNF292, ADA, PAXIP1-AS2, IFNAR2, AP4M1, LRIF1, RBIS, MCM3AP, EMC2, TBC1D7, RRM2B, CLCC1,
TIPRL, MTHFD1L, ZNF85, USP27X-DT, PYCR1, INPP5F, ATP6V1C2, FSD1L, PIGC, DRAM2, THAP1, FAM228B, KIN, SCRN3, TNFRSF1B, TAF1A-AS1, FNTA, ATP6V0B, ANKAR, ACADM, CYP51A1, SNX25, USP33, SCARB1, SMG1P2,
USP30, UBE2D1, UBE2J1, FOXN2, PPIG, MIR630, ZNF124, GFPT1, PTPN12, RHEB, PPHLN1, C10orf88, VPS26C, VPS33A, PHTF1, ADGRL1, BCL9, OSTC, EYS, UBE2V1, AHCTF1, DPYSL2, TCFL5, FBXO43, SELENOF,
TMEM150A, TAB2, ZNF786, MIB1, SUMO1P3, NUS1, R3HDM1, SEC23IP, MEIG1, USP13, FUT8-AS1, CMPK1, COX19, HAX1, LINC-PINT, SEPTIN11, MINPP1, BLOC1S5-TXNDC5, TRNAU1AP, RPEL1, ALDH1L2, TSEN15, TBC1D15, STK32C, STARD3NL,
IDE, HES6, C2orf69, DNAJC15, SRD5A3, RBBP5, TMEM126B, ZC3H15, DBF4, TM9SF3, ZNF827, LOC100507634, NAPEPLD, TFPI, SLC4A2, RN7SK, PTBP2, UQCC6, PDIA6, MRPS33, PPP1CC, KIAA0232, FAM217B, THBS3, CLCN3,
KIF21B, GIT2, CEBPZOS, AMZ1, NFE2L3, ZNF681, TMEM135, OARD1, FRMD3, ACTR2, TXNDC5, GRIP2, CUL3, CDC16, RNF32, KLHDC8B, SCAMP1, KRTCAP2, PFDN2, CCNJ, CMTM7, LIN9, QTMAN, SUPT3H, SLC45A3,
VEGFB, TRIAP1, CAB39L, MACO1, SNX14, RNF216, RLIG1, MTIF3, SRP72, LRRC37B, RGS5, CISD2, NDUFS2, GAS5-AS1, VPS50, TMEM50B, LOC100510710, FDFT1, USP21, IDH1-AS1, FEZ2, C2orf42, ZNF217, NUTM2A-AS1, LOC100506023,
SF3B1, WIPF1, EIF2AK1, IMPA1, SDHAF4, MPPE1, LOC729088, ARL6IP6, BST1, SEMA4G, PIM2, RPS6KC1, DNAJB4, ZNF277, ARID4B, TOM1, ANXA6, MFSD8, IFT88, TCF12, UBE2E1, ZNF546, CTBP1-DT, MKLN1, ZMAT5,
INMT-MINDY4, EEF1A1, CAPS2, DNAI4, LOC100507250, DLG2, OCEL1, ANAPC5, RTCA, ZNF251, NR2C1, NSUN3, BRSK1, ZSCAN21, MTX3, QPRT, CLDN12, MINDY4, MYB, SLC50A1, SYCP3, SERAC1, METTL5, FICD, RYBP,
KIAA1586, ANO7, POGK, FAM76A, ZNF83, KDM2B, SLC35B3, TMEM220, TLR9, HMGN1, EMP3, USPL1, LPIN2, GATAD2B, RINT1, SYNE3, MGAT5, CILK1, TPCN1, MMAA, ATXN2, EEF1G, MIR761, PHF10, SAP130,
STK16, C1GALT1, DSTNP2, BCKDHB, DNAH10, UBE2N, SEC22B, GSTM2, SLC35E2B, AZI2, ZSCAN9, EPB41, RCOR3, BUD31, CRADD, SPMIP4, ZNF26, DECR2, MMP11, SLC17A5, UROS, WAC-AS1, ATF4, CHKA, GNA12,
LYSMD1, CABP7, DEPDC4, CHML, EIF4EBP1, FTL, TBC1D12, OSER1-DT, DYNC1I2, AFF1, NAMPT, MLEC, LOXL4, DNAJC28, SMAP2, GARS1, SNRPE, PIP4K2B, ANKRD12, RPS27L, LRRC37BP1
